Organism: Homo sapiens
Source: Harmonizome dataset Pathway Commons Protein-Protein Interactions
Set type: interacting protein
Association: protein-protein associations from low-throughput or high-throughput protein-protein interaction data
Measurement: association by data aggregation

Genes (1003):
CD9, RBM25, ADRM1, MVB12A, NCEH1, COG3, DNM2, DHCR7, GOLT1B, LAMP1, ITGA3, VASP, AFG3L2, SNX14, APH1B, BAG6, PPA2, MAP2K2, SSR1, CDC42, ATP6V1B1, TUBB, SCFD2, LNPEP, CRTAP,
EXOC7, HADHA, WDFY3, FTSJ3, STX3, HNRNPU, STAT5B, GM2A, ADGRE5, PLXNB2, CAPZA1, CHMP4B, RAB2A, STARD7, TRIM28, AHCY, COPG2, WDFY1, VPS51, CLTA, CAP1, ARF6, NIBAN1, TMX3, SNX1,
GOLPH3, TMOD3, LPCAT1, ATP1A3, HIP1, SDC3, PRMT5, DOCK8, RANGAP1, DAG1, PPP2R1B, IKBIP, RHOT2, SCAMP2, TRAPPC5, TUBGCP2, GRTP1, CDC42SE2, DHCR24, STX17, CTNNB1, NUDC, RRAS, EXOC3, DOCK5,
DNAJC9, PIGT, GART, NDUFS1, DNM1L, MITD1, GFPT1, CISD2, EHD4, IDH2, PHGDH, MARS1, MAN2B1, CCT6A, XPO1, VRK1, STAT5A, PDIA6, CSNK2A2, TAP1, CHMP1A, CDK1, NAPA, PCBP2, ELMO3,
P4HTM, NPC1, EEF2, ERGIC1, ILK, KNTC1, PLOD2, VPS25, CARD9, SEC61B, SDF4, PSMD3, UBE3C, OSBPL3, HAX1, ATP6V1E1, ADNP, NOTCH4, PSMC5, DSG1, AP3B1, FKBP8, PRKAG1, ALAD, POLD1,
PSMD13, TFRC, NEU1, VTA1, ELAVL1, VPS16, NUMA1, SNX17, SEPTIN9, ZW10, ACLY, PSMC4, MTOR, M6PR, VAC14, CDH1, VPS11, ABR, HSP90AB2P, STK39, AP2A2, TNK1, DTX2, GALK1, CUL4B,
TBC1D4, EXOC5, RPS6KA2, PHLDA3, YKT6, SFT2D2, RABL2A, GTPBP1, ALDH18A1, RHEB, EIF4A1, ABCD1, LRP2, RAB3GAP2, RPS6KA5, SNX8, ATP6V1G1, DOP1B, SACM1L, GNS, DNM1, PTPN6, ATR, AP2M1, SNAPIN,
CNOT3, LGALS3BP, BUB3, TBC1D10B, HLA-B, VPS18, PLIN3, ARL6IP1, SMC3, SNX4, SNX2, PABPC3, ERBB3, PDHA1, TMED10, SYK, GOSR2, RSL1D1, SGK3, PDZD8, ACTN2, DPP7, GAA, EPB41L5, ATP2A3,
NECTIN1, BZW2, VPS37C, SERPINB8, PAICS, UBA7, NDUFA9, ANAPC7, LRP4, IPO5, RAP2B, SETD3, ACTG2, ATP2B3, TBC1D1, PDCD6IP, DTNBP1, GOLGA7, PCBP1, XPOT, RARS1, PRKCD, EXOC8, DNM3, HNRNPD,
AARS1, CDIPT, SRSF11, GRK3, RANBP1, LANCL1, DLL1, CALM1, MYBBP1A, ARHGAP1, REPS1, ATXN10, SQOR, EPHB6, APP, ARFGEF1, SEPTIN10, PRKDC, RPS14, KPNB1, RAD50, RAP1A, CANX, NOMO1, GNA11,
PICK1, ARHGEF26, GUSB, SEPTIN2, BACE1, RCC2, DGKQ, TLN1, RAB18, SKP1, SURF4, PIGR, DYNC1I2, OSBPL11, CDC42BPG, VCP, VPS45, HAT1, PSEN1, ITGA5, YIF1A, KIF5B, EIF3D, MOGS, CLGN,
UQCRC2, HTT, PCTP, NAAA, TRA2A, PSMD14, ACTN3, SNX7, PABPC4, RUFY1, ARFRP1, SNX12, RMND1, DUSP3, RB1, FKBP9, VPS26A, MAP2K4, AIMP1, SMC1A, SEC63, BLOC1S2, GBA1, SH3GLB1, STX12,
WASHC5, LAMP2, RBX1, LARS1, DNAJC5, ZWILCH, GDI2, PRPF6, TRMT112, VAMP8, ATL3, RINT1, ACTN4, AP3S1, SART3, SGK1, NAGLU, PODXL2, OTULINL, BAIAP2, PPP2CB, ARHGEF7, PSENEN, ATP1A4, EPHB1,
LEMD3, CLPB, GOLPH3L, PTPN9, MAPK8, RPS7, PHLDA2, CCT5, SAP18, PRPF40A, GNAI2, GMPS, RAB1A, QARS, TMEM14B, TXNDC15, DDB1, PCDHA2, SNX3, U2AF1, TRAPPC4, SCARB2, RRP7A, DPF2, LRRC8C,
ITGAV, SLC27A2, SYNCRIP, TREML2, SNX5, KTN1, MYO1D, LAMC1, PDCD4, LAMA5, BANF1, ESYT1, FIG4, SEC31A, URGCP, OSBP, COPA, PSMC3, TBC1D9B, NGF, VASN, MAP2K3, SH3BP1, EPB41L2, AP2B1,
VPS35, EIF4A2, GAPVD1, SH3GL2, LPCAT2, APBB1, DTX1, SUPT16H, PLEK2, OXSR1, SNX27, RAB1B, OSBPL8, NRAS, NOP56, CDC42BPB, NRDC, SMU1, SORT1, GBF1, RPLP0, GFPT2, L1CAM, KLC4, GOLIM4,
EFTUD2, ZC3H18, VPS33B, TAGLN2, SMARCC2, AP3M1, SLC30A9, RAB8A, HGS, SIAE, OPLAH, MARCKS, PLBD1, MYH9, STOML2, CAMK2D, SIGMAR1, ATP6V1C2, TRAF6, ARAF, IMMT, PIK3R1, PLAA, CALR, KIF5A,
EGFR, CD36, PPP1CC, IST1, EXOC4, CTSD, STT3A, JAK1, CPSF6, CSTF3, IPO9, BNIP1, EHD1, FERMT1, ATP2B2, SMARCB1, COPG1, SLC7A5, BTD, CASK, CHMP2B, PGAM5, FKBP10, ERBB4, CYFIP2,
APPL2, ATP6V0A1, PDS5B, CSE1L, TSG101, RAP1GDS1, LIN7C, GGH, HNRNPR, GARS1, SPP1, PSMD2, HSP90AA1, LAMTOR3, DYNC1LI1, CLU, FGD4, RPS6KA3, NOP2, EIF3F, ELMO2, CHMP1B, HOOK2, PSIP1, A2M,
AP2A1, MYO6, APMAP, TMED1, GNAO1, GNAT3, EXOC2, CARS1, ACTG1, IPO8, SLC25A12, MAPKAPK2, EXOC6, ARHGAP17, ARHGAP4, SF3A1, EIF3H, CD276, TSPEAR, FDFT1, RAB31, PLOD1, RAB5B, EIF4G3, USO1,
ECE1, PTPN1, EEF1D, PRKAR2A, SEC23B, ZNF274, CD109, HSPA9, PIGS, CHEK1, RBBP4, RALB, PMF1, TPBG, SCAMP1, IMPDH2, SERPINA3, HYOU1, TTI1, TRAP1, PFKL, PRR4, UTP14A, S100A11, RAB20,
AP3D1, GNA13, TRAPPC3, SMC4, ANXA6, RHOF, FLII, RAB22A, VPS33A, RSU1, TOP1, MVP, IRF9, RAB13, DIAPH1, NGFR, MYO3B, LRPPRC, GALC, CCT2, CTSA, TACSTD2, SNTB2, PSMC6, ARL8B,
NKIRAS2, LRP1, PSMD12, KLC1, TNPO1, TNPO2, HIP1R, TAOK3, NF1, CCT8, RAB35, XPO4, SEL1L, FLOT1, EXOC1, ATP1A2, HAUS1, LRP6, HNRNPM, HADHB, UBC, AGK, STT3B, TUBB3, DYNLL1,
MOB1B, GTF3C1, NCKAP1L, DNAJA1, DNAJC13, CLCN7, RALA, TUFM, GNAS, DOCK1, MCM4, PITPNA, ATAD3A, PCYOX1, ESYT2, ABI1, FBN1, EPHB4, SLC3A2, ATG7, S100A9, FASN, TRIP13, BCAS2, RAC1,
CHP1, IPO7, ATP6V1H, SNX9, ARL2, FAF2, RAB7A, DCTN2, SEPTIN7, RNPEP, SYNJ2BP, HSP90AB4P, RRS1, EYS, ATAD1, STX7, ATP1B3, USP15, ITGB1, PTP4A1, ARHGEF10L, CORO7, RAB25, GLMP, LRP3,
SH3GLB2, XPO7, GNAI3, SEC22B, ASAH1, SART1, KIF5C, AGPAT5, STEAP3, PPM1B, SUN2, NUP210, LRP1B, STOM, CPLX1, TELO2, NEDD1, IK, TUBAL3, MAPK14, STX4, HSPA13, STX5, GPRC5A, NOP58,
PFKP, ECSIT, SEPTIN8, VARS1, ATP2A2, NOTCH2, ERGIC3, NEK9, VTI1B, DPYSL2, CCT7, SCAMP4, RAB43, SGSH, OGDHL, ALDH2, TUBB8, DHX15, PDHB, HSP90AB1, PSMD11, EIF4G1, MCM6, EXPH5, LMAN2,
OLA1, ATP6V1D, SLC35F6, BLOC1S1, SFXN3, RAB5A, CYRIA, ARHGEF2, ABL1, NOTCH3, DNER, MTA2, MON2, STAT6, SNX13, HARS1, WLS, SEC61G, VPS36, SPC25, NUCLEOLIN, PLXDC2, NSF, WASH2P, RFC4,
ITPK1, PPP2R2A, ATP5F1B, ADK, HSP90AA2P, ATP6V0C, XRCC6, KARS1, NEK6, ERO1A, GOLGA2, TTC19, CDC23, EPHB2, RPS6KA1, STAT3, SMAD4, ATG3, SRSF1, PPP1CB, ALDH1L2, RAB9A, PSEN2, UNC93B1, SNAP23,
PRKACA, PLS3, ARL5A, NOP16, DDOST, TSC1, WDR77, EIF3B, ATP6V1C1, VPS39, PLOD3, OGDH, SHD, CAPN2, UBA1, NOTCH1, ANXA9, PSMD1, VPS28, ACSF2, WASHC4, CTPS2, GNAQ, PLA2G4A, BABAM2,
CHMP3, GADD45GIP1, KHSRP, STX18, KCTD12, CPT1A, ARFGEF2, TXLNA, MYO1E, CDH3, RRAS2, PRMT1, ERBIN, TJP2, ACOT8, RNH1, TMEM192, IKBKG, FNBP1L, HSP90B1, PPT1, CKAP5, PTK2B, CAND1, LRBA,
CSNK1D, TUBB1, BSG, PLEKHF2, SCYL1, SDHA, SH2D3A, ATP2B1, ITGB3BP, FOLR1, BIN1, GNAL, TECR, ERLIN1, KHDRBS1, CD63, SMAD2, XRCC5, STX8, TRIM55, PSMD7, RIC8A, ACAP2, BTN2A1, CUX1,
ARHGAP18, PRKAA1, USP9X, SNRPD2, RRM1, PITPNM1, PLS1, IGF2R, DLST, TM9SF1, STK38, RHOA, GNB1, VPS29, CYFIP1, PDS5A, HSP90AA4P, BCAP31, HSPD1, TAOK1, ARHGEF1, TMED2, MAPK1, COPB2, PLEKHA1,
ACTN1, AP1B1, CLPTM1, VPS52, DTX4, SLC25A24, LSG1, HAUS3, TGFBRAP1, FAR1, LRP5, CSDE1, APH1A, LAMTOR1, MOSPD2, CLN5, IKBKB, RCC1, SEC61A1, ATP1A1, TUBB4A, EMC1, APEH, SNX15, TPP1,
TMPO, ATP6AP1, NAPG, ARL15, ARHGAP8, STAT1, COPE, PRKAB1, MAD2L1, ATP2B4, GRK2, SERPINH1, DSG2, CDK5, MYOF, COG4, SNX6, STXBP3, ARAP3, MSH2, VAPB, DYNLRB1, SNF8, CKAP4, ATAD3C,
ANKFY1, GSK3B, TIMM50, RAB21, RIN1, TOP2B, SRSF10, CDK11A, MAPK13, CNOT11, USP39, PSMD6, SERPINA1, TBC1D17, CD44, RPS6KA4, POFUT4, NF2, CAT, ATP6V1B2, TAP2, CAB39, TGOLN2, RHOT1, P3H1,
HNRNPH1, PTK2, NONO, MCM2, CIB1, EEF1G, CCT3, SCARB1, ILKAP, CLTC, CNOT10, TBC1D15, SELENBP1, TARS1, SMARCA5, SLC1A5, PACSIN2, CHMP6, STAM, DHX9, ATP6V1A, CHI3L1, MYO1B, KIF11, PLA2G15,
RPS11, COPB1, VPS37B, PABPC1, HEXA, SSRP1, SCAMP3, VAMP3, FBXO6, DARS1, CHMP5, ZMPSTE24, PIK3R4, KLC2, VAMP7, BLOC1S4, ACP2, FTH1, HOOK1, P4HA1, USE1, ARCN1, ITGB2, COPZ1, AP1S1,
GNA12, DNAJA2, XRCC4, FGD3, EPHB3, COLGALT1, GOPC, CTPS1, PKP4, NIBAN2, LYN, DNASE2, ERGIC2, SUMF1, CLASP2, PPP1CA, CDC37, MAP1S, WDR18, PRKACB, TNFAIP8, MAPK3, SRPRA, COL5A1, COG5,
DYNC1LI2, MYO1F, LCP1, LMNB1, VAPA, ZFPL1, STXBP2, IDH1, ATP2A1, ATP4A, RHOG, VDAC2, PSAP, THRAP3, IARS1, ROCK1, SAFB, NPR1, CYRIB, GOSR1, SLC25A13, NCAPG, ERLIN2, SCCPDH, HEATR3,
SNAP29, CUL4A, SEPTIN11

Set: NCSTN
nicastrin. This gene encodes a type I transmembrane glycoprotein that is an integral component of the multimeric gamma-secretase complex. The encoded protein cleaves integral membrane proteins, including Notch receptors and beta-amyloid precursor protein, and may be a stabilizing cofactor required for gamma-secretase complex assembly. The cleavage of beta-amyloid precursor protein yields amyloid beta peptide, the main component of the neuritic plaque and the hallmark lesion in the brains of patients with Alzheimer's disease; however, the nature of the encoded protein's role in Alzheimer's disease is not known for certain. Mutations in this gene are associated with familial acne inversa. A pseudogene of this gene is present on chromosome 21. Alternatively spliced transcript variants of this gene have been described, but the full-length nature of some of these variants has not been determined. [provided by RefSeq, Feb 2014] (NCBI Entrez Gene Database, 23385)
Link: http://www.ncbi.nlm.nih.gov/gene/23385
